microRNA set: Casp8
Species: Mus musculus
Database: miEAA, miRTarBase mature

microRNAs (33):
- mmu-miR-1b-5p
- mmu-miR-297c-5p
- mmu-miR-129-1-3p
- mmu-miR-466d-5p
- mmu-miR-434-3p
- mmu-miR-466p-5p
- mmu-miR-466o-3p
- mmu-miR-539-3p
- mmu-miR-466i-5p
- mmu-miR-466k
- mmu-miR-466m-3p
- mmu-miR-466a-5p
- mmu-miR-466b-3p
- mmu-miR-381-3p
- mmu-miR-5119
- mmu-miR-466e-3p
- mmu-miR-1198-5p
- mmu-miR-3471
- mmu-miR-511-3p
- mmu-miR-297b-5p
- mmu-miR-466d-3p
- mmu-miR-466e-5p
- mmu-miR-129-2-3p
- mmu-miR-466l-5p
- mmu-miR-297b-3p
- mmu-miR-1896
- mmu-miR-297a-5p
- mmu-miR-466a-3p
- mmu-miR-466p-3p
- mmu-miR-466c-3p
- mmu-miR-1187
- mmu-miR-3095-5p
- mmu-miR-467g
